Organism: Homo sapiens
Source: Enrichr library Virus-Host PPI P-HIPSTer 2020
Set type: human proteins that interact, or are predicted to interact, with a virus or viral protein
Resource: http://phipster.org/

Genes (11):
- STAT3 (signal transducer and activator of transcription 3)
- YWHAZ (tyrosine 3-monooxygenase/tryptophan 5-monooxygenase activation protein zeta)
- BRCA1 (BRCA1 DNA repair associated)
- YWHAH (tyrosine 3-monooxygenase/tryptophan 5-monooxygenase activation protein eta)
- YWHAE (tyrosine 3-monooxygenase/tryptophan 5-monooxygenase activation protein epsilon)
- YWHAB (tyrosine 3-monooxygenase/tryptophan 5-monooxygenase activation protein beta)
- COQ7 (coenzyme Q7, hydroxylase)
- YWHAG (tyrosine 3-monooxygenase/tryptophan 5-monooxygenase activation protein gamma)
- SFN (stratifin)
- GRB2 (growth factor receptor bound protein 2)
- YWHAQ (tyrosine 3-monooxygenase/tryptophan 5-monooxygenase activation protein theta)

Gene set: West Nile virus H442 non-structural protein 5
